Disease: Idiopathic pulmonary arterial hypertension
Species: Homo sapiens
Database: DisGeNET, all sources
UMLS: C3203102
Class: Disease or Syndrome

Score 0.3 or more (16):
BMPR2, CAV1, KCNK3, SMAD9, ACVRL1, TBX4, EIF2AK4, SMAD4, KCNA5, SMAD1, BMPR1B, EPAS1, HDAC1, VHL, HDAC4, HDAC5

Score 0.1 to 0.3 (108):
ENG, PPARG, GDF2, CCN2, FLNA, HLA-DRB1, JAK2, NOTCH1, IKBKG, ACTA2, FGFR1, GJA1, HLA-B, MT-CO2, SFTPC, CHST3, TCIRG1, NFU1, ATP5F1A, CACNA1D, SCARB2, CLCN7, CCR6, COL1A1, COL1A2,
EDN1, FOXF1, FOS, SLC37A4, GBA1, HBB, HIF1A, HSPG2, IDUA, RBPJ, IL6, IL12B, IRF5, KRAS, KRT8, KRT18, LAMA2, LAMB2, LGALS3, LIFR, LIPA, MGP, MPL, MT-CO1, MT-CO3,
MT-ND1, MT-ND4, MT-ND5, MT-ND6, MT-TF, MT-TH, MT-TL1, MT-TQ, MT-TS1, MT-TS2, MT-TW, NFIX, NOS3, PAH, PIGA, PTGIR, SFTPB, SLC6A4, SLPI, STAT1, MLX, TERT, TGFB1, THPO, NKX2-1,
TNF, UBE2A, VEGFA, ALMS1, COLQ, TNFSF11, PDE5A, BANF1, COG1, FIG4, MED12, AGPAT2, SPECC1L, PIGN, PDSS1, BSCL2, SNX10, SLC25A24, PAM16, LIPT1, DLL4, SARS2, VAC14, ARHGAP31, DOCK6,
NOD2, PPCS, KIAA0319L, G6PC3, CAVIN1, EOGT, MUC5B, SFTPA2

Score below 0.1, mostly text-mined (652):
AKT1 PIK3CA PIK3CB PIK3CD PIK3CG MIR204 ESR1 FOXM1 SOD2 NOX4 ACE EDNRA PTGIS SLC16A1 TRPC6 VIP APLN SPHK1 MCAT ACE2 MCPH1 SESN2 MIR424 ACTB AGER
AGT ALDH7A1 BMP2 CRMP1 DECR1 MMP9 MAPK1 MAPK3 PTEN REN CCL2 TPH1 UTRN DENR DNM1L BRD4 DAPK2 APLNR ANGPT1 ANGPT2 CTNNB1 EDNRB FOXO1 HMGB1 IL1B
SMAD3 NOS2 NOTCH3 MOK CCL5 CXCL12 SELP STAT3 TGFBR2 THBS1 TP53 GDF15 NOX1 SETD2 CHDH SOX17 COPD MIR21 MIR223 ACP3 AGTR1 BCL2 BMP4 VPS51 CAPN2
CASR CCR7 MAPK14 ELANE EPHB2 PTK2B HGF HMOX1 NR4A1 IFNA1 IFNA13 IL10 IL13 TNFRSF11B REG3A PIM1 PTGS2 PVR RELA ITSN1 SOD1 SPP1 STAT5A STAT5B SYT1
TM7SF2 TPT1 CXCR4 ASAP2 KLF4 MRPS30 PAPOLA PDAP1 TUSC2 SIRT3 SIRT1 DUOX2 ASAP1 DUOX1 MTPAP GORASP1 WNK1 CBLN2 MIR140 MIR34A ABCA1 PARP1 ALB ALDH2 ALOX5
ATM CAPN1 ENTPD1 CD40LG CHI3L1 CCR5 CRK CRP CTSS CYP1A1 CYP2C9 EGF EGFR ENO1 EZH2 FHL1 FLI1 FLT4 MTOR GZMB HBG2 HSP90AA1 HTR1B HTR2B ICAM1
ID1 IFNB1 CCN1 IL6R CXCL8 KDR KNG1 LEP MCAM NR3C2 MPO MRC1 NFATC2 NFE2L2 PECAM1 PF4 PLK1 PLN PPIA PTPA PTPN11 ROCK1 S100A4 CCL21 SRC
ABCC8 TH TIMP1 TIMP4 TRPC1 TWIST1 VCAM1 VWF WNT5A XBP1 AIMP2 MSC LONP1 ADIPOQ COX5A GRAP2 ROCK2 NAMPT AHSA1 POSTN PPARGC1A UTS2 ATF6 RNF19A CLIC4
POLDIP2 TMED7 DYM TMEM70 ANO1 TRPV4 FSD1 MAP1LC3B FSD1L NLRP3 GPBAR1 TICAM2 MALAT1 MIR126 MIR143 MIR145 MIR150 MIR19A MIR210 MIR221 MIR222 MIR23A MIR27B TMED7-TICAM2 SERPINA3
ABL1 ASIC1 ACHE ACTG1 ACTG2 ADCYAP1 ADCYAP1R1 ADRB2 AGTR2 AHR ANG ANPEP ANXA5 APEH APRT FAS AQP1 AR RHOA RND3 ARR3 ARRB1 ARSA ATF4 CCND1
BCL6 BCR BGLAP BGN CEACAM1 BID BMP7 BMPR1A BTF3P11 CA1 CA9 CAMP RUNX2 RUNX1 CCND2 CD14 CD47 CDH5 CDKN1A CDKN2A CENPA CES1 CFTR CHEK1 CCR1
COL11A2 KLF6 COX8A CPB2 CPOX CPT1A CPT2 CREB1 CS CSF3 CTBP1 CTSD CXADR CYP1B1 CYP19A1 CFD DNMT1 DUSP2 EFNA1 EGR1 ELAVL1 ELK1 ELN EPHA1 EPHA3
ERCC3 ERG ERN1 EYA3 F2 F10 FGF2 FGF7 VEGFD FOXO3 FOSL2 G6PD GABPA GATA6 GGCX GLB1 GPI GRIN1 GRIN2B CXCL1 GSK3A GSTM1 H1-0 H2AX HAS2
HCL2 CFH HLA-C HMBS HMGN1 HMGA1 HOXA5 HSPA4 DNAJB1 TNC IFI27 IFNAR1 IFNG IGF1R IL1A IL2 IL4 IL17A IL18 IMPA1 ITGB1 ITGB3 ITPR2 KLK1 RPSA
LGALS1 LIMK1 LOX LRP1 SMAD2 MAS1 MDM2 MEFV MAP3K5 MFAP1 KITLG MIF MME MMP1 MMP2 MSH2 MT1A MT1E MUC1 MUC6 NEDD4 NEDD9 NFATC3 NFKB1 NOS1
NPPB NPPC P2RX1 P2RX7 P4HB PRDX1 SERPINE1 PRKN PCYT1A PDE1A PDGFA PDGFRA PDK1 PDK4 PFKFB3 PGF ABCB1 PIK3C3 PKM PLA2G4A PLAT PLG POU5F1 PPARD PPP1R1A
PRKAA1 PRKAA2 PRKAB1 PRKAR1A PRKCD PSMD9 PTBP1 PTGS1 PTPRC PTX3 PXN RAF1 RHCE RING1 RNASE3 BRD2 ROS1 RPL15 RYR1 S100A1 S100B SAFB SAI1 CCL4 CCL19
SELPLG SELENOP SELENOW SGK1 SIAH2 SKIL SLC3A1 SLC8A1 SLIT3 SMN1 SMN2 SNRNP70 SNRPD1 SOD3 SORL1 SPG7 TRIM21 ST2 STAT6 SULT1E1 TAGLN MAP3K7 TBX1 HNF1A DYNLT1
PRDX2 TEK TGFBR1 TGFBR3 TGM2 THBD THY1 TLR2 TLR3 TNNI3 TP53BP1 NR2C2 TRAF6 TXN TYRP1 SUMO1 VDAC1 VIM NSD2 YWHAB NR4A3 HBHR AXIN2 BRAP FZD4
PSMG1 DYNLL1 IL18R1 F2RL3 SOCS3 CLDN1 LATS1 CD163 KL NCR1 FHL5 ATG5 TBPL1 MICAL2 HDAC9 MFN2 DLEC1 NR1I3 HDAC6 EBI3 PDZK1IP1 TRIM13 GDF11 ABCC4 DLC1
RACK1 KAT5 ATG7 ZNRD2 GNLY HEXIM1 DCTN6 NES FGL2 METAP2 TOPBP1 ADAMTS13 ADAMTS8 CHEK2 PTGDR2 ACOT7 SBNO2 MMRN1 NT5C2 ATMIN KCNH4 TRAM1 ISCU HEY2 LPAR3
DDAH1 DIANPH SAMHD1 MMACHC NAAA IL37 HPLH1 BMP10 HPGDS CPS1-IT1 TMOD3 IL22 FOXP3 FIS1 LEF1 KCNK9 IL23A MIEF1 TRPM7 PGPEP1 TUG1 SBNO1 KIRREL1 MEG3 RNPC3
PAG1 CHPT1 CD177 SMURF1 JPH2 RPTOR MRTFA STIM2 RNF213 HAMP IL21 LGR6 PERP ATP13A3 MUL1 ASRGL1 COL18A1 SETD3 AKT1S1 PLCD4 ADO ATOH8 UCN2 MCU IL33
MYLK3 DNER FBXO32 MRGPRX3 MRGPRX4 MIEF2 RBM45 KCNH8 GPR151 SERPINA12 CBLL2 SPRED1 TRPV3 OXER1 CHST13 PAXIP1-DT STOX1 GPRC6A MRGPRX1 C1QTNF9 ACTBL2 MIRLET7B MIR125A MIR130A MIR132
MIR17 MIR191 MIR193A MIR195 MIR197 MIR200A MIR205 MIR206 MIR214 MIR22 MIR25 MIR27A MIR29B1 MIR29B2 MIR30A MIR30C1 MIR30C2 MIR96 POTEKP VN1R17P GPR166P MIR133B PLF MIR429 MIR449A
MIR451A MIR410 MIR146B MIR503 MIR455 POTEM POU5F1P3 POU5F1P4 CXADRP1 MIR92B MIR656 CCR2 MIR675 TEC HOTAIR MIR760 C20orf181 MIR1181 APELA MIR4632 MIR222HG CERNA3 LRP1-AS MTCO2P12 LOC107985770
STIN2-VNTR H3P23
